Organism: Candida albicans SC5314
Source: Gene Ontology annotations
Aspect: biological process
Evidence codes: IMP mutant phenotype

Genes annotated directly (31):
- ACE2 (DNA-binding transcription factor): acts upstream of or within, IMP PMID:22359502
- ADA2 (chromatin-binding transcription regulator): acts upstream of or within, IMP PMID:22359502
- ARG81 (Arg81p): acts upstream of or within, IMP PMID:22359502
- BCR1 (transcription factor BCR1): acts upstream of or within, IMP PMID:22359502
- CAS5 (Cas5p): acts upstream of or within, IMP PMID:22359502
- CRZ2 (Crz2p): acts upstream of or within, IMP PMID:22359502
- CZF1 (Zn(II)2Cys6 transcription factor CZRF1): acts upstream of or within, IMP PMID:22359502
- DAL81 (Dal81p): acts upstream of or within, IMP PMID:22359502
- EFG1 (KilA-N domain-containing central transcriptional regulator EFG1): acts upstream of or within, IMP PMID:16487333
- FCR3 (Fcr3p): acts upstream of or within, IMP PMID:22359502
- FGR27 (Fgr27p): acts upstream of or within, IMP PMID:22359502
- LEU3 (leucine-responsive transcriptional regulator): acts upstream of or within, IMP PMID:22359502
- MET4 (Met4p): acts upstream of or within, IMP PMID:22359502
- MRR2 (Mrr2p): acts upstream of or within, IMP PMID:22359502
- NOT3 (CCR4-NOT core subunit): acts upstream of or within, IMP PMID:22359502
- SNF5 (Snf5p): acts upstream of or within, IMP PMID:22359502
- SUC1 (transcription factor): acts upstream of or within, IMP PMID:22359502
- TAF14 (TATA-binding protein-associated factor): acts upstream of or within, IMP PMID:22359502
- TRY2 (Try2p): acts upstream of or within, IMP PMID:22359502
- TRY3 (Try3p): acts upstream of or within, IMP PMID:22359502
- TRY4 (Try4p): acts upstream of or within, IMP PMID:22359502
- TRY5 (Try5p): acts upstream of or within, IMP PMID:22359502
- TRY6 (Try6p): acts upstream of or within, IMP PMID:22359502
- UGA33 (Uga33p): acts upstream of or within, IMP PMID:22359502
- WAR1 (War1p): acts upstream of or within, IMP PMID:22359502
- ZCF28 (Zcf28p): acts upstream of or within, IMP PMID:22359502
- ZCF31 (Zcf31p): acts upstream of or within, IMP PMID:22359502
- ZCF39 (Zcf39p): acts upstream of or within, IMP PMID:22359502
- ZCF8 (Zcf8p): acts upstream of or within, IMP PMID:22359502
- ZFU2 (Zfu2p): acts upstream of or within, IMP PMID:22359502
- ZNC1 (Znc1p): acts upstream of or within, IMP PMID:22359502

Further genes annotated to more specific terms (2):
- AHR1 (Zn(II)2Cys6 transcription factor AHR1)
- DEF1 (Def1p)

GO term: positive regulation of cell-substrate adhesion
Any process that increases the frequency, rate or extent of cell-substrate adhesion. Cell-substrate adhesion is the attachment of a cell to the underlying substrate via adhesion molecules.
Identifier: GO:0010811
Parent terms: is a regulation of cell-substrate adhesion; is a positive regulation of cell adhesion
Regulates: positively regulates cell-substrate adhesion
Child terms with annotated genes: positive regulation of cell adhesion involved in single-species biofilm formation (32)
